Organism: Homo sapiens
Source: Harmonizome dataset Klijn et al., Nat. Biotechnol., 2015 Cell Line Gene Expression Profiles
Set type: cell line
Association: gene-cell line associations by differential expression of gene across cell lines
Measurement: gene expression by RNA-seq

High expression (963):
DNAH12, STEAP1, CLIP2, PON2, SLC16A5, DPY19L1, KIAA1191, CLDN12, STN1, PTPRH, MGAT4B, CYP3A5, STEAP2, CBLL1, TMC7, DENND6A, BCO2, POM121, NGEF, DUS4L, SERINC5, BRI3, SLCO4A1, TMC5, MATCAP2,
SLCO4A1-AS1, SLC25A26, ABCE1, TRIM4, CLCN2, TBC1D32, ZFYVE27, GTPBP10, SRI, BET1, TMEM17, RSPH1, PRELID2, ANAPC10, MTERF1, PLEKHA1, TCF7L2, ARHGAP18, LMTK2, AGPAT2, POM121C, CDK8, MYO15B, ANKIB1, GATAD1,
CDHR2, ZNF252P-AS1, PUS7, GMCL1, SLC35D2, CYP51A1-AS1, DPH6, SERPINB9, DTX2, UNC93B1, PEX1, MET, CEACAM1, ARMC10, SEMA3A, YWHAG, CYP51A1, KRIT1, TRIM56, RAD18, OTUD4, RBM48, ASPHD1, HSD3B7, NIPA1,
TMEM248, GALNT4, VPS50, B4GALT5, POC1B-GALNT4, TMBIM1, KTN1-AS1, FLJ32255, AKAP9, YES1, DDX41, GNB2, LOC100294145, MSI2, RETSAT, MTUS1, SLMAP, SEMA4G, C1GALT1, ZNF655, CIDEC, XPA, ANKMY2, CDHR5, SLC6A8,
SLU7, NCKIPSD, SDHAF3, SLC37A1, IL15, ARSD, AVL9, SETD7, MGC16142, TMEM151A, PLCD3, NDRG1, RSPH3, SLC16A4, RP9P, CLMP, TES, CYP3A7, CAPZA2, ANXA4, TMEM184C, ATG16L1, CXorf38, TRPC1, ING3,
NAB1, CFAP69, LYRM1, RALB, TMED4, CUX1, C8G, LY6E, POLR2J, BBLN, TBC1D9B, TNFRSF6B, INPP5A, PIK3CB, MOSPD3, TMEM131, SFT2D3, CAMK2N1, TRRAP, NFAT5, GLRX, FIS1, LINC00997, PTPN3, SLC41A2,
CORO2A, ZKSCAN1, EEPD1, LOC143666, LGR4, DNAAF5, PDGFA, PDAP1, SLC35F5, KCNAB1, CCT6B, ARPC1A, ARHGAP10, ST7-AS1, TRIM7, CYSTM1, SYPL1, BRI3BP, TMEM120A, ABCC3, SLC25A13, TBL2, PLXNB2, ARPC1B, SERTAD2,
DYNC2I1, ARHGAP26, GPI, BCL2L15, RNF13, UFSP2, KCNJ13, STMN3, CPSF4, CYBRD1, ZKSCAN5, SDHAF4, CLCN3, NEMP2, COG5, ALDH18A1, RIOK3, COA1, C8orf58, PNPO, NFE2L1, ARMC7, MGST2, INPP1, IFNGR2,
PECR, NOL3, ATXN7L1, BACH1, NCEH1, TNFRSF11A, CTDSP1, ITGB4, MTMR11, TMED10P1, AK7, KIAA2013, COPS6, RAC1, FAT1, LOC643770, CPLANE2, RAB33B, EHBP1, GBP2, AP1S1, COX19, RTEL1-TNFRSF6B, S100A4, SEMA4B,
KITLG, ST3GAL5, ZNF277, CMPK1, TMEM168, ATP5MF-PTCD1, SFR1, SLC66A3, KIF16B, GIT1, USP54, ALKBH4, ATP1B3, ABCG2, CHD1, MYO18A, GGNBP2, PNRC1, NDUFC1, AKAP1, ABCA2, LDHA, BCAR1, INPP4B, MMGT1,
CTBS, ANGPTL4, TSPAN3, ANKS6, DHRS12, MIR1229, LOC100132215, YPEL2, EHD1, PLAC8, FEZ2, ATG9A, SLC25A40, SHISA5, LINC01011, MACF1, NOMO1, MYRF, WDR45B, DPY19L1P1, DOK4, STS, LOC100507546, ZNF438, P4HA1,
VKORC1L1, SEM1, RASAL2, CAV2, ANK1, LPP, SPG11, CEBPZOS, SPRYD7, SBSPON, CEP126, RNF145, ATP5MF, POFUT3, CD55, GGACT, DLD, FA2H, HBP1, MIR210HG, TMEM60, CASD1, RNASE4, PPARA, HIBADH,
FAM133B, LIPH, ZDHHC4, IGFBP3, OGDH, SYBU, DUSP3, PSMC2, H6PD, COL17A1, SLK, SMARCA5, KIAA0040, SMURF1, ALDOA, ZNF394, COG7, PLCH1, SPRY1, SFXN1, ZSCAN21, CDC14B, TNFSF10, PTCD1, RDH5,
METTL15, USP38, CREBRF, TMLHE, MIR1307, SP1, SERPINB1, RABGEF1, PPP1R35, FCHO2, AKAP11, PTDSS2, RHOT1, MUC3B, PLOD1, SRRM3, RP9, GLB1, ZNRF2P1, PLXND1, ZSWIM5, LOC401068, PIK3IP1, LAMTOR4, ST7-OT4,
ASL, FNDC3B, ACSS1, RNF170, TAF6, LPIN2, CEP19, FBXW11, ARL6IP5, BCL7B, PROCR, SLC35E4, EPHA2, PLPP1, TSC22D4, RELA, ALDOC, URGCP, TRIB1, BCL10, TAP1, S100A10, DEPTOR, FOXN2, MAP3K13,
TM4SF1, SGK2, ADAP1, TMT1B, CD14, TMEM253, MLX, TNIP1, LOC100507564, GPR146, RIPOR3, LOC100131373, LOC283887, ARLN, BUD31, NAPEPLD, DNTTIP1, TBC1D14, GTF2IRD1P1, PLIN2, WNT2B, ORC5, AP1AR, ZNF395, B3GAT3,
CYB5B, XPNPEP1, MORC4, NPEPPS, LDAF1, IFT22, ARHGAP5-AS1, CPD, BICDL3P, RIN1, ZBED8, SMIM5, PSEN1, LMO4, SLC35A3, CRYL1, PTGR2, SNX15, KDM3A, ATP8B3, FLNB-AS1, ANG, RAB40B, POLK, TNFRSF10D,
STRADB, CFLAR-AS1, HKDC1, STAMBPL1, CRCP, USP12, EGLN1, PARD6B, KDM3B, MUC3A, PGK1, LOC730081, OSBP2, PPP2R5B, CES2, GLIPR1L1, ZNHIT1, CALCOCO2, DNAJC2, KCTD9, PTPRK, RNF5, OSMR, PPP2CB, SLC25A20,
LINC00294, DUSP5, PPFIBP2, TOR4A, LOC646626, TMEM144, FAM13A, PRXL2B, ABCG5, ERO1A, CIB1, PLBD1, CLIC1, LNPK, VSIR, DLGAP1-AS2, MUC12, CNNM3, TMEM243, FAM13A-AS1, MMAA, CCDC47, PFKFB4, PRKACB, ORAI3,
ZNF789, HLA-DMB, KMT2E, TMEM41A, SCAMP1-AS1, SLC2A13, B3GNT1, TMEM87B, SECTM1, CDCP1, GCOM1, BAIAP2L1, IL15RA, GRAMD1B, VWA5A, BIRC3, AQP11, LAMA2, PLEKHB2, NRXN2, ADD3-AS1, REC8, TSC22D1, RNF135, TMEM94,
ARHGAP27, LOC100129931, HLA-H, BMERB1, EIF3J-DT, DGKH, FKBP9, DLEU1, METTL23, SNX13, FAM3C, BCAP29, ARHGAP12, TRUB1, SCRN2, AGBL2, AP4B1, THAP5, AGTPBP1, ATP6V0A1, LMO7, VGLL4, VPS36, NUDT13, ELMOD2,
RASSF7, BATF2, NOS3, CERT1, RETREG2, MDK, NHLRC3, EGLN3, PRAG1, SREK1IP1, PMPCB, LOC100507291, SAMTOR, FAAHP1, SLC25A25, PARP4, ITGB8, ATG9B, DDR1, SLC17A5, HERPUD2, NUDT12, MINDY2, HLA-J, AP2B1,
RNPEPL1, PDK1, ST3GAL2, GALNT12, PERP, FAM220A, TAPBP, TTC32, IFI35, SORL1, GCHFR, KCTD2, TCN2, SLC26A5, GNAI1, NHLRC2, ADD3, PSMB8-AS1, DENND5B, CDS2, PLS1, VSIG10, TRABD2A, FLNB, ESYT2,
CAMK2D, PXMP2, CD2AP, TLCD2, ADAM10, RGS2, NUDCD2, PIK3C2A, PCBD2, SLC18A2, MMEL1, RER1, RETREG3, IAH1, RELL1, UFM1, MIR4315-1, GK5, LINC00910, WIPF2, S100A11, CFB, RBM26-AS1, CASP8, LRRC73,
LOC100289561, H2BC5, F2R, POLR2J3, ARRDC3, TMEM74B, ACRBP, SDC1, CEP120, KCTD7, SEC16B, MVP, FBLIM1, ZDHHC5, PDZD8, PRKAR2A-AS1, AMBRA1, ZBED8L, RHBDD2, LOC100288798, BKGD, HLA-E, FZD5, PHF1, MDH2,
TLR6, POFUT4, DOCK9, HSD17B11, B4GALT7, CALML4, CARD10, EPB41L1, ALG5, MEPCE, RBM43, SSBP2, ZNF12, SERPINB6, ZNF487, GRHL3, HSDL2, ACER3, CLDN4, SFMBT1, ASPH, FCGBP, TERF2, TMEM86B, ITPK1,
KANSL1-AS1, ERRFI1, ELF3, SBDS, ZC3H6, CASTOR1, VDAC1, CFAP96, HLA-F, TMEM50B, RNF7, PBLD, TAOK3, EIF4H, IBTK, ANKRD37, GDPGP1, CACNA1I, PIGS, F2RL1, TCAIM, UIMC1, LYRM9, PMS2, TFDP2,
LRRFIP1, DCUN1D3, MAP1LC3B, SLC12A7, SCARB1, PUDP, HK2, TMEM219, TRIM47, ABHD6, KCNN4, VAMP3, NT5C3A, P2RX4, AHR, AGMAT, MOSMO, PHYKPL, CGREF1, LOC100652758, RINT1, BAZ1B, SMAD1, MRPL45P2, TLDC2,
TECPR1, C17orf58, POLR2H, INSIG2, DUSP6, USP42, HR, ACSM3, SLC46A3, CCNG1, NOSTRIN, LGALS4, GRK5, TNFSF9, VEGFB, FAM131A, AGGF1, SEMA3B, SERINC1, THSD4, PRKAR1B, MIR4469, OSBPL3, NSRP1, LCOR,
MIR1226, PKD1L3, SPAG5-AS1, BNIP3L, LRRC37A6P, ERLIN1, ACHE, ARL4A, CRTAP, FBXL3, AP4B1-AS1, GSN, FRK, DPYD, RPL13P5, ANLN, CARNS1, ADPRHL1, STK39, MRNIP, LOC100289098, NAMPT, ABHD15, GRIN2D, LIF,
SNORC, FAM86B3P, SP6, AMDHD1, FGFR4, PLEKHA8, MIOS, PDE8A, UMAD1, EIF2AK1, GEM, THEM6, CYFIP1, TIRAP, KMT2E-AS1, CAPG, TTC39B, ZSCAN25, DEAF1, NDE1, MYOM1, ITPKA, LRRC37BP1, TMEM170A, P4HTM,
THOC2, TNFRSF10A, LOC100129033, ACSS2, HOXB3, TNFRSF10B, DARS1, EEIG1, EIF1B-AS1, BCL6, TAOK1, SAMD9, LDHC, HCP5, SLC26A11, ABCB10, PATL1, SNORD89, PNCK, NEIL2, TMEM45B, VAMP5, STK24, SH3RF1, TMEM106B,
LOC728975, TMEM44, HTT, PGPEP1, DENND3, UGDH, MEGF11, RPS6KA3, SIDT2, PIM3, LOC100132352, BLTP2, PMS2P3, EIF4A2, SLC5A3, CDC42EP4, UBC, CISD3, APLP2, SAMD9L, PMS2P5, NRG4, HFE, UROS, XRCC4,
MIR4315-2, CAST, PHC3, WFDC3, TNIP2, LSM8, CLDN1, LSM6, AP3M1, TMEM42, LINC00667, AP1S3, SLC12A9, SDCBP, SEZ6L2, GPALPP1, RAB41, CFLAR, FOXK1, FAF2, CBX3P2, LIN54, CSRNP1, STRIP2, WDPCP,
ERCC1, EHBP1L1, PCYOX1, POC1B, CTDSPL, SRPK2, TNFRSF1A, PLEKHG6, NT5DC1, GPR35, ABCC6, COBLL1, CPLANE1, RBAK, HUS1, CNOT6, TGOLN2, SIRT5, PTPN12, PELI3, TPT1-AS1, TMEM143, DHRS13, PLD1, NEU1,
TM2D1, TMF1, PTPN18, SUPT20H, CASP4, RRAS, TYW1, IFNGR1, PCOTH, RALGDS, BNIP3, CLVS1, PSPH, LMF1, FAM185A, TXK, CPNE2, KIAA1671, NARF, NRBP2, TMEM101, SMG1, SLC30A1, VMP1, DGAT1,
NIPAL2, EML4, AHNAK, C1QTNF9B, ZFP90, MIR4720, TXNIP, SLC39A4, SLC37A4, CAPN12, SLC25A37, MKLN1-AS, FRMD8, LHFPL2, GLYCTK, MTM1, ZFYVE28, FBXL19-AS1, OPLAH, H2BC6, NCOR2, AFAP1-AS1, PPIL6, IFNAR2, SNX7,
GPD1, OXSR1, ESD, NCOA7, ANKHD1, SQSTM1, KCNRG, ANKRD36BP1, SMPD2, SLC31A1, SDF4, JMJD6, SIMC1, ITPR3, TRIM13, ZNF658, FAM91A1, AMFR, MYOF, ENKUR, SUMF2, WDR44, EEF1AKMT3, LINC00526, PLOD3,
DSTNP2, RRAGD, ZNF517, TCP11L1, VAT1, MXI1, DNAH3, ZNF3, SPDYE3, CRAT, TRIM14, PPP1R13B, AKR1C3

Low expression (622):
PIGV, ARID1A, ZDHHC18, CSTF2, MRPS15, SNORA25, SMAD7, SNORA3B, SKIL, GTPBP8, SNORD45A, PGBD2, FAM86HP, PSMD10, MORF4L2, SNORD65, SNORA21, GTF3C6, HSH2D, SNORD58A, PLRG1, USP48, HSPB6, LOC100289092, NOL6,
SNORA52, SHKBP1, LOC100652897, TSEN15, ACAD9, HNRNPR, MIR4426, LOC728715, DCAF4L1, C1QTNF3, ATP2A1, MVK, VTA1, MIR4691, MIS12, GNPDA2, FBXO30, RPL36A-HNRNPH2, SMIM12, CCDC91, ABHD10, AMMECR1, RTKN2, COL11A2, NOMO2,
SNORA41, FAM199X, TAF1L, AUNIP, SLC25A51, UCP3, TIA1, WTAP, SSC5D, MUL1, KDM1A, HNRNPH2, LOC100287837, STXBP5, STK26, MIR4746, COL2A1, ISY1-RAB43, SOX15, MRPL3, PITHD1, CATSPERQ, TMCC2, GTF2H2C_2, YTHDF2,
SRSF4, IER5, ALKBH6, PIK3R4, HDGFL2, SYNE4, TSSK2, PPP1R8, RPL36A, C20orf204, RELCH, FLAD1, CALR, TIMM22, MBNL3, DCTN3, TSPAN5, ISY1, SFPQ, SNORD54, SNORA14B, LTV1, LOC100652925, ILF2, SNORA67,
COPS3, HAUS8, LAG3, GNPTAB, LRRC70, NAA50, OSGEP, LOC100129215, CCDC28B, GCNT1, ADPRS, RABEP2, WDR70, LOC399491, HMGN3-AS1, TRAPPC1, STON1, STOML2, SLC24A5, FDX2, MRPL52, RYR3, MEI1, HNRNPA1, USF2,
SENP3, LOC100130357, JARID2, MIR4453, TIMM8A, GHRLOS, ADORA2A-AS1, MARS1, ELAC2, C19orf48P, CAPZB, CXXC5, LOC644961, SNORD73A, ABI3BP, DCAF13P3, CMYA5, KPNA1, SNORD52, ARTN, KIF28P, CDH4, TENT5C, HNRNPCL1, PPM1H,
CDC42EP3, MED20, TOGARAM2, VCP, MMADHC, ZNF420, SNRNP40, PHF23, SNORD49A, SENP3-EIF4A1, SNORD58C, FLACC1, NBPF12, LOC100130705, DRG2, SNORA72, SNORA69, ANKFY1, TRAPPC3, NCBP3, C1orf216, EXOSC3, FRMD6-AS1, ANKLE1, RBBP4,
COQ6, TBP, LOC649330, CEP63, SNAI1, PARD3B, SNORD48, ACAT2, GTF2H2, MED12L, MAP4K1, CCDC149, PIP5KL1, CARD9, WHR1, SPIN1, C1orf162, SCAF8, HAUS5, SMU1, PSMB6, SPTBN5, KASH5, PEF1, LCK,
PRPF31, NID2, INSRR, RAPSN, LTB4R2, PCNX2, DGCR8, DRP2, HMGN3, ANKDD1A, REPS1, SCARNA12, POLR1E, P2RY11, FANCG, YWHAE, NHLH1, CAVIN4, SNORD19, CEP135, LCA5, SNORA61, TBCEL, CCNT2-AS1, GDAP1,
RPA1, EIF4A1, THRAP3, LEMD3, EYA3, ZC3H12B, GPS2, SRPRB, TMEM39A, FIZ1, BPGM, ZNF175, NDOR1, TRIM62, EIF3G, PYGM, SNORD1C, FKRP, JMY, SCARNA15, ARID1B, EIF5A, DNAH2, LTB4R, POLR3B,
SAXO6, STARD7-AS1, ANAPC13, CATSPERD, DCAF4, SCARNA13, BGLAP, PSMB2, SNORA16A, ATP6V0E2-AS1, G2E3, ZNF286B, TMEM266, COPG1, ADCY4, ZNF503, MECR, PELP1, SNORA17B, HNRNPUL1, RBM42, SMC5-DT, ZYX, SLC44A1, ZNF286A,
ACSL1, EIF3I, RASSF5, LTO1, LOC100507507, SNORD38B, SNORD34, PSMD14, ESR2, CIP2A, MIR635, ADM5, RPL11, PSMB4, CLK2, MLLT3, LOC286367, GUSBP1, SEC61A1, TFG, XRCC1, ZNF783, MUC6, SNORD99, CENPI,
NAPA, KPNA6, SLC25A11, HNRNPDL, UMPS, CMBL, DQX1, CDC42, GLIPR2, KIF26B, GPATCH3, PNKP, LOC401010, PPAN-P2RY11, TLE4, TMEM11, MAP3K4, MBD4, ZNF571-AS1, GSK3B, DBIL5P, DCAF15, TUBB1, LRP12, DDOST,
TAF1C, MID1, ACTR5, TARDBP, ANKH, CAPN11, GGH, TBR1, KPTN, APTX, TOPBP1, ATG4A, DHDH, RPA2, MPV17L2, AKT2, TCP1, MYH7B, RCC1, DNAJC8, RASGRF2, RMP64, ERG28, MRPL4, MTRNR2L1,
ALDH1B1, ZNF594, LINC01530, NKPD1, ARHGAP44, FAM120B, KLHL41, TNFSF13, MIR637, UBL7, MED21, DNMT3B, AARS2, NEURL4, STMN1, SNORD87, RPAP3, LOC100268168, MYEF2, ATP5IF1, SYNC, SPHK2, HERC2P10, LOC100130950, UBAP1,
HSPBP1, U2AF2, NTPCR, CCDC14, SNORD79, PRPF40B, STARD5, SNORD60, PFDN4, KLC3, COPE, COLQ, ARMCX6, PSMB1, ATF5, CPPED1, PMS2P9, MIR4453HG, FASTK, RUVBL1, FUS, NXT2, MAP4K4, SEMA6A, ERCC6,
NUP62, RCL1, SNORA29, UBALD1, LOC100128361, SPRTN, LOC100130157, ULK3, SNORD12, AKNA, TXLNA, AOC2, SLC39A3, BRMS1L, YJEFN3, ZNF844, RBM25, ZCCHC17, AGO3, PPP4R3A, ATP5F1A, KLF12, CCDC171, ZMYM6, TIMM50,
BAG1, NDUFB4, SYF2, AP4S1, GPRASP3, MRPL18, NETO2, RBM28, WDR62, SCFD1, DACT3, ARFGAP1, AGO1, MELK, TTPAL, MAST4, MSTO1, PAFAH1B1, ATXN7L2, RABL2A, SNORD10, SNORD74, CC2D1A, SPECC1, UBXN11,
SNORD83B, GDPD3, FARSA, MRPL39, C3orf52, PRPS1, ZNF774, TCEAL1, RGS5, ATG101, CDK5RAP1, INPP5K, HMGB3, RPN1, H2AZ1, GMPPB, KLHL42, CMSS1, TIMELESS, TAB2, MRPL46, ZWILCH, KCND1, LOC653712, LOC283588,
NDUFAF6, CEL, DDX39A, ZBED5, FASTKD1, VWCE, ZNF410, ZBTB2, TEDC2, AURKB, DOP1B, ILKAP, UBB, ZNF416, INKA2, MITF, PDRG1, TMEM121, PRR22, SLC25A44, S100PBP, EXOG, VCPKMT, PGBD3, QRICH2,
TOMM40L, SDF2L1, RPL17, RPS6KA2, NECTIN1, PARD6G-AS1, ESS2, NAA30, KIF7, SCO1, CORIN, GLUL, IL4I1, MAPK8, SNRNP70, THAP7, RASGRP1, COL1A1, HMGN2, SNHG3, LIN52, NCDN, BAMBI, CDK4, WDR25,
HSPBAP1, PDE2A, DNAJB6, TIMMDC1, LRRN4CL, WDR73, AMPD1, C1QL3, KPNA2, TOPORS, NCOA5, SNORA66, SRRD, GPRASP2, DPF1, GRAMD1A, RNASEH2A, NECTIN4, SNORD83A, CKAP4, SRP54, SNORA44, MYO10, AP5M1, LDHB,
FUT8, LOC100129518, NAA38, LCTL, MED9, RBM41, DICER1, PMF1-BGLAP, GHRL, UBE2E3, SNORD77, WRAP53, NEMF, RAB6B, RFLNB, ZDHHC21, AFG3L2, LNP1, BCS1L, RANGAP1, TIMM29, MROH6, FNDC5, MMD, DERL2,
SNORD103A, ARHGEF39, TET3, FADS1, DNAJC9-AS1, JDP2, TRMT61A, CDV3, SNORA68, SSPN, GALNT6, SNHG12, MIR4751, PPP4R4, NVL, GSPT2, TMEM14A, LINC00641, MAP3K10, ZBTB40, TTC9, RARB, C11orf16, STIMATE-MUSTN1, BABAM1,
ALG13, OAZ3, THBS4, LRR1, CHST5, CCDC107, FOXO3B, ZNF362, TMEM167A, CCDC150, SLC25A41, MSN, CLSPN, SOCS4, TRIM28, ITIH4, ACAP1, SNORD88B, EPHB3, OVOL3, TBC1D23, FCF1

Set: SNU-5
